hsa-miR-4768-5p
Homo sapiens, Harmonizome dataset TargetScan Predicted Nonconserved microRNA Targets

Link: http://www.targetscan.org/cgi-bin/targetscan/vert_70/targetscan.cgi?mirg=hsa-miR-4768-5p
Set type: microRNA
Association: target gene-microRNA associations predicted using nonconserved miRNA seed sequences
Measurement: association by computational motif search

Genes (845):
IQCJ GCLM PLLP HBS1L MID1 HOXA9 GGCX PDZRN3 SFTPB WDR59 ZNF90 CCIN FBXW2 RGPD1 WWC1 RAB11FIP2 HOXC6 NDUFB1 ZCCHC8 OBI1 AGTPBP1 CDNF ZC3H11D CYB561D2 FOXA1
ADRB2 DSG3 THAP6 LACC1 SPINK7 SLC30A7 ZNF207 ATP11B SEC61B PLD5 DIRAS3 FAM167A ZNF569 LENG8 AP4E1 ZFP37 NLRP2 IL16 ACSM2B MAEA PIP5K1B TCHHL1 PAQR5 FCAR SLC17A3
CNIH1 ACSL4 ZNF415 ABCG2 ZNF257 VIP HAO1 IDE ZNF670 MSS51 ZNF37A EPDR1 OCM CAV1 CLEC7A KCNC2 KCNK6 NNT MYCBP2 TARBP1 RPP30 ZNF100 PAGR1 TTC14 RPGRIP1L
PTCHD4 MYLK PPP5D1P UBASH3B SERINC5 CD3E CCDC86 GALK2 MAP3K9 OSBPL10 IRX5 TRUB1 LONRF3 PIK3R6 MYCL CFAP97D1 SP100 SYS1 FBXO3 IL18BP PPP6R1 PXK OCM2 MBOAT2 DCX
SYNPO2 RBL2 ZNF502 USP10 ARMC2 MCF2L NLGN4X CCND1 TM4SF18 ZNF124 FANCF TRIM9 GPX8 LZIC RTN3 CD44 KRT26 TENT5A CACHD1 ARMC12 PPM1H PARD3B C1orf105 AQP4 CALHM5
EFCC1 FOXJ2 CNOT4 SPTSSB GALC MTIF3 GDAP1L1 ZNF138 TRAPPC6B CREBZF CAST CT45A1 DENND2C ZNF708 CT45A5 ZNF676 CT45A3 LDB2 FUNDC1 ZFP62 HBE1 CT45A6 EDN3 IGSF9B REP15
GALNT15 MIR205HG CT45A2 RPRD1A PATE1 PIN4 SHOX STRIP1 BMS1 ADGB MBL2 ZNF493 PTPRG RABGAP1L TEKT2 ZNF77 TRAM1 SLCO3A1 SLC4A4 GFM2 TEF ZNF107 NXPH2 FGA ZNF713
ASPN EFTUD2 LINC02915 KRT79 FAM209B PTGS2 FAM209A DDX19A DDX19B CHD2 LRRC19 CYB561 ZNF714 CC2D1B ZNF718 FAM120B IER5L ACP1 THAP5 NEK7 NF1 SRP19 IKZF1 HADHA NAV2
SEC22C ZNF562 CD160 RYR2 TVP23C AKR7L ZNF827 SLC6A2 ALG10 GNB1 GUCY1A1 ACSM2A PCMTD1 TNPO3 CNTN2 TUSC3 SNX13 ZNF280B MRO TMEM170B ANO3 GOLGA7 GYPE CFHR5 LOC100130357
SNRK PDGFA ZNF705A ZNF705D HSDL1 STRC MYO3B HDGF USP6NL ZNF57 HDAC8 FDFT1 GPATCH2 SPOP SPRYD7 MRPL15 ALKBH8 ZNF813 GRIA4 ACACB ZNF117 SEPTIN8 RNF145 RBM19 CHD9
TRABD CLDN12 ZFHX2 SERTM1 MAGI3 C2orf72 SNX5 GABRA1 HNMT FFAR4 OR51E2 CD8A IL20RB CEP44 FOXI1 ZNF764 USP37 HOXB5 COPS6 VAMP8 KIAA1191 SAPCD2 HGSNAT CDK12 LTA
KRT28 GCFC2 ABCB1 SYNJ2BP XRCC5 DES ZNHIT3 OR4N4 CDCA7L ZNF682 WDR33 C2CD4B CARMIL1 LRP11 CYP4F11 FCER1A BICD1 WDR27 PTCH2 TLCD4 MAP2K2 ZNF83 ASGR2 DRICH1 ZNF28
FAM120A DPH6 PHGDH PITX2 TAF11 KLF5 PMAIP1 SLC25A46 LRRC59 MAP4K2 TNIK DROSHA EMX2 SELL OTULIN FMN1 BARX2 RNF185 CX3CR1 PROM1 AFF1 RAB29 P2RY14 TNS1 SIRT3
TNFSF11 FAM135B TLL2 SNAI2 INMT ZNF620 MAP1B MAST4 TLX2 ZNF765 ZNF761 DLAT ZNF684 TNFRSF13B HIP1 MAP3K6 ZNF490 CABP4 GPR3 FCRL3 SF1 ZNF208 COLEC10 OPRM1 JUN
ZNF385B EXOSC3 VPS35L POLH ZNF14 SMIM14 NCAN SRSF12 TTC31 LAMC2 ZSCAN32 GATM ZNF439 CNTNAP2 HMGCS2 ZNF594 SELE MECOM IGFBP5 KRT12 TYRO3 WDFY2 DAO MTHFS PNMA8A
ST20-MTHFS MRPL14 PPP2R5B ARL15 LRRC10B MTR ZNF610 BCL2L15 CISH CA12 THAP1 EOGT PI15 DDI1 BBX PIGY MBNL1 QRSL1 EMP2 EGFLAM PLCL1 RNLS MEX3D MYT1 RASGRF2
USH2A SPTLC3 ZNF302 TCTN3 PRDX6 MSR1 DEPDC1 NDST3 CYB561D1 PTGES3 HOXC5 CYTH4 YIPF5 SLC6A3 FNDC7 TOP2A STARD13 DLX1 ATP2B2 DLX6 ZNF576 PCDH17 CCPG1 ZNF468 COG6
SSBP4 TM4SF20 BBS10 SYNGR4 ZNF808 PRH2 GDAP1 MCU FGF23 SLC2A4RG SIX2 PABIR1 GPR55 ANKRD10 BBS1 BRMS1L SENP3 SLC5A12 PDE7B ZNF181 DOCK9 BICC1 SLC7A11 SLC22A15 HLA-DRA
FAM3B MUC7 ZNF695 IQSEC3 UPF3B COQ3 LRIG3 ZBTB1 NRG2 SLAIN1 HSD17B11 DIO3 SMAGP XYLT2 SPIRE2 TBCEL SLC10A3 BOD1 ZNF317 CAVIN2 ZNF605 ZNF766 MFSD8 TLCD2 R3HDM4
CSGALNACT2 ENTPD5 SLCO2A1 AK9 BCL11A SLC2A4 MMP10 SEPHS1 IGLON5 VNN1 PKHD1L1 ZNF816 ZFX ARK2C QTRT2 NRG4 ZNF626 COP1 ZBTB43 IGF2BP2 WFDC2 PLA2G7 BMAL1 ZNF536 MGAT2
LTN1 UPRT ENPP1 PRKG1 MBNL3 PRKACB CES2 CHRFAM7A RALGDS ADCYAP1 GTF2H1 PKP2 AP4S1 SERPINB13 WWP2 SMIM8 ADCY7 CELF4 NICN1 PUS7L EGFR LRAT NKX2-3 ARMH3 DENND1B
BET1 C15orf62 ZNF266 ZFAND1 PCDH9 TAF1A POLD3 NAPB SGPL1 PHLDB1 SLC35B3 FASLG PLK4 PLEKHM3 STRADA TREML4 BCLAF3 POP1 GADL1 IRF1 MCM10 PCSK4 WDR45B FOXL2 NEMP1
RABEP1 GPC6 CBR4 QKI SPRTN IL17RE SEL1L3 ATP2A3 TLE5 SYN3 COX11 ARRDC4 H2BC18 RHBDD1 NALCN RFT1 C6orf132 ZNF229 SPHKAP ZNF559 CHRNA7 TNKS2 CNNM4 MCTP1 ATL2
ZNF677 GARIN6 EFCAB14 ZNF763 DPYD TIAM1 KLF13 SQSTM1 NMT2 OTULINL GEN1 ZNF875 KIR3DL3 HS3ST5 LINC01205 GPBP1L1 SLC25A14 ZNF558 GALP TUBB4A TM9SF3 BLMH FKBP1A ZBTB7A ZNF844
CBLB TCF7L2 CASP3 PRUNE1 METTL8 MTFR1L CLEC10A VAX1 NUP58 GALNT7 AMOT CLEC4A GIMAP8 GNG2 RNF5 TAT AGO4 DYDC2 MTHFR PHF13 TANC1 CCL16 YPEL5 COPZ1 LYPD1
FANCC ARPC3 RPS6KA5 CLDN18 ZNF845 ZNF721 ZNF136 COPS2 ZBED10P TBC1D19 ADRB1 CTAGE1 GLIPR1L2 TSPAN17 LINC02877 IRAK2 TSR2 APOBEC2 SGMS1 NR2C2 PKHD1 TLL1 NDUFB4 RPL27A PCM1
AP1M2 MARCHF8 SIAH3 TBX3 ANO5 KIR2DL3 CPLX4 PSMD13 F7 MTDH CIPC SHISA9 LIX1 PPRC1 GABRB1 ATP1A3 DCTD KLHL2 B4GALT6 PRKCB ZNF75D MZT1 MVB12B SLC12A2 TRIM6
SANBR SOCS2 RAB11A OXSR1 KDM4C GJC1 MYO19 RIN2 ZNF778 PTPRC ZNF347 CATSPERT CD8B CPT1A C8orf44 TWNK RIMBP2 C11orf58 EPHA3 CYSLTR2 CKAP2L PDE7A CAPZB WNK3 TMEM167B
HSD3B2 ZNF596 NOTCH2NLA STAT5A TCIM TCFL5 MROH9 DRD5 TSHZ2 FBXL16 ZBED11 ZNF81 TCAF2 FBLN5 DTNA FCRL4 ZYG11B PRMT3 PLEKHG2 SLC33A1 DTWD2 BTAF1 CARD8 ZNF701 IREB2
DNAJB14 SMPDL3B ADAMTS2 DDIT4L CD177 TYW2 MAP3K12 LHX4 NPAT CD300E ZNF737 PLXNA2 PRDM2 TENM4 GNA15 ZFP36L1 TLCD5 ZNF350 LRRN3 WNT8A KCNA3 GAB3 HOXA13 PEA15 SMIM21
DCLK1 ACER3 USP46 UBXN2B CD86 TRIM39 XKR4 DCAF16 ZNF732 LIMS1 EPHB2 DIP2B ZNF706 ZNF485 SPARC SPTLC2 C1QTNF3 PTPN7 SHF TMT1B TSC22D3 FANCE RASSF1 ENPP5 SLC22A13
BNIP1 RAPGEF6 GPR61 AICDA SNCA CRKL BRCC3 DCLRE1B FGFBP3 PEF1 CD68 JRKL ELK4 PTP4A1 ZSCAN23 ADAMTS1 ESM1 ZSWIM5 ARF6 FAM227A ZBTB9 MED20 CBLN2 ZNF529 MBOAT1
ENDOU SULT4A1 MPZL2 MAGEA11 STAM NTRK2 PIGA CPXM2 KRABD4 KIR2DS2 CLIC2 SHOX2 CDC50B TMEM26 TEK DEF6 GP1BA DCAF8 ZNF33A HIBADH NDNF IBTK B3GLCT RBM41 ZNF84
PARP11 ERCC6L2 MCC ADAMTS18 HLA-DOA RUNX1 KIR2DS4 GFRA2 GABRG1 KRABD3 ZNF578 NEDD4L ELMO2 EDC3 FAR2 ZNF23 TMEM196 NHEJ1 AMOTL1 STARD7
